preribosome, small subunit precursor (GO:0030688)
Drosophila melanogaster, FlyEnrichr library GO Cellular Component 2018

Set type: genes annotated to a Gene Ontology cellular component

Genes (9):
- bys (by S6)
- CG2875 (uncharacterized protein)
- CG2972 (uncharacterized protein)
- CG3008 (uncharacterized protein)
- l(3)07882 (lethal (3) 07882)
- LTV1 (LTV1 ribosome biogenesis factor)
- RIOK1 (RIO kinase 1)
- RIOK2 (RIO kinase 2)
- Tsr1 (Tsr1 ribosome assembly factor)
